MTOR (mechanistic target of rapamycin kinase)
Homo sapiens, PTMsigDB

Category: kinase substrate sites from in vitro kinase-to-phosphosite screens

Substrates and sites (14):
- ALPP (alkaline phosphatase, placental): S114
- MARCKS (myristoylated alanine rich protein kinase C substrate): S27
- RBMX (RNA binding motif protein X-linked): S267
- HSPA4L (heat shock protein family A (Hsp70) member 4 like): S586
- CTPS1 (CTP synthase 1): S574
- CPS1 (carbamoyl-phosphate synthase 1): S537
- TFRC (transferrin receptor): S19
- LDHB (lactate dehydrogenase B): S44
- UCHL3 (ubiquitin C-terminal hydrolase L3): S130
- MTOR (mechanistic target of rapamycin kinase): S1418; S2478; S2481; S2454
- ARHGDIA (Rho GDP dissociation inhibitor alpha): S148
- ENO1 (enolase 1): S272
- CAD (carbamoyl-phosphate synthetase 2, aspartate transcarbamylase, and dihydroorotase): S1038
- NCOR2 (nuclear receptor corepressor 2): S67
